TNFRSF1A -> AP-1/ATF/TP53 Signaling
Homo sapiens, Enrichr library Elsevier Pathway Collection

Set type: genes taking part in a curated pathway
Resource: http://www.transgene.ru/disease-pathways/

Genes (28):
ATF2, FOS, GRB2, JUN, LTA, LTB, MAP2K1, MAP2K2, MAP2K3, MAP2K4, MAP2K6, MAP2K7, MAP3K1, MAP3K14, MAP3K5, MAPK1, MAPK10, MAPK14, MAPK3, MAPK8, MAPK9, RAF1, SOS1, TNF, TNFRSF1A,
TP53, TRADD, TRAF2
